# GO0046933 hydrogen ion transporting atp synthase activity rotational mechanism

Organism: Homo sapiens
Source: miEAA, miRWalk GO mature

microRNAs (48):
hsa-let-7b-5p, hsa-let-7c-3p, hsa-let-7f-5p, hsa-miR-1-3p, hsa-miR-100-5p, hsa-miR-101-3p, hsa-miR-10a-5p, hsa-miR-1226-5p, hsa-miR-1229-3p, hsa-miR-125b-5p, hsa-miR-1301-3p, hsa-miR-149-5p, hsa-miR-151a-5p, hsa-miR-15a-5p, hsa-miR-16-5p, hsa-miR-17-5p, hsa-miR-182-5p, hsa-miR-18a-3p, hsa-miR-193b-3p, hsa-miR-23a-3p, hsa-miR-23b-3p, hsa-miR-24-3p, hsa-miR-26a-5p, hsa-miR-26b-5p, hsa-miR-30b-5p,
hsa-miR-30e-5p, hsa-miR-3181, hsa-miR-320a-3p, hsa-miR-320b, hsa-miR-324-3p, hsa-miR-324-5p, hsa-miR-331-3p, hsa-miR-335-5p, hsa-miR-339-3p, hsa-miR-361-5p, hsa-miR-421, hsa-miR-423-5p, hsa-miR-455-3p, hsa-miR-615-3p, hsa-miR-629-3p, hsa-miR-652-3p, hsa-miR-744-5p, hsa-miR-769-3p, hsa-miR-877-3p, hsa-miR-877-5p, hsa-miR-92a-3p, hsa-miR-93-5p, hsa-miR-99a-5p
